GO term: calcium import into the mitochondrion
Species: Sus scrofa
Database: Gene Ontology annotations
Description: A process in which a calcium ion (Ca2+) is transported from the cytosol into the mitochondrial matrix.
Identifier: GO:0036444
Synonyms: calcium ion transmembrane import into mitochondrion; mitochondrial calcium uptake
Parent terms: is a mitochondrial calcium ion transmembrane transport
Aspect: biological process
Evidence codes: IBA biological aspect of ancestor; IEA electronic annotation; ISS sequence or structural similarity

Genes annotated directly (3):
- VDAC1 (voltage dependent anion channel 1): involved in, ISS
- MCUB (mitochondrial calcium uniporter dominant negative subunit beta): involved in, IBA
- SMDT1 (single-pass membrane protein with aspartate rich tail 1): involved in, IEA; IBA

Genes annotated directly: involved in, IEA (4):
AFG3L2, SLC25A23, MICU1, MAIP1

Genes annotated directly: involved in, IBA; IEA (4):
- MICU2 (mitochondrial calcium uptake 2)
- MCUR1 (mitochondrial calcium uniporter regulator 1)
- MICU3 (mitochondrial calcium uptake family member 3)
- MCU (mitochondrial calcium uniporter)
